Transcription factor: Zfp59 (zinc finger protein 59)
Species: Mus musculus
Database: DoRothEA, low-confidence levels D and E
Confidence scale: A (highest, curated) to E (lowest, predicted from motifs or co-expression)

Confidence E, positive mode of regulation (188):
0610030E20Rik, Mlh3, Trmt1l, Etfbkmt, Eri2, Wdr5b, Sike1, Haus3, Rest, Ift80, Zfp30, Zfp456, Efcab7, Zfp518a, Trmt10b, Cdc40, Cbr4, Zfp605, Zfp691, Ice2, Pigv, Elmod2, Fignl1, Atf7ip, Zfp455,
Stam2, Bhlhb9, Krcc1, Saxo6, Gopc, Epg5, Dffb, Slfn4, Zfp87, Zfp273, Krit1, Wdsub1, Rfx7, Zmym1, Trim2, Nme6, Trip11, Vps50, Usp33, Snrnp48, Wdr11, Dcaf17, Alg10, Zkscan3, Bbs10,
Zfp112, Tia1, Edrf1, Rpap2, Zfp445, Fpgt, Tmem260, Pkn2, Tefm, Pign, Fut10, Tmem68, Zfp62, Med23, Klhdc10, Zfp3, Tgds, Zfp174, Trmt13, Csrnp1, Zfp623, Scyl3, Kbtbd6, 4930503L19Rik, Slc38a9,
Osgepl1, Prr14l, Kbtbd7, Adnp, Zbtb41, Zfp493, Zfp874b, Cpox, Hif1an, Ttc9c, Mtrf1, Fam149b, Rsl1, Cggbp1, Klhl12, Cmtr2, Jrk, Rbm48, Gabpa, Ints2, Fastkd3, Spin4, Rsph3b, Slc25a40, Zfp72,
Zbtb37, Zfp354c, Phf6, Ap5m1, Gtf2a1, Zfp874a, Orc4, Zfp85, Nfxl1, Fbxo22, Ptpn4, C2cd5, Mtnap1, Cep97, Ptcd2, Zfp182, Zkscan7, Eed, Dclre1c, Rsph3a, Rnasel, Pigm, Hfe, Slfn2, Rad17,
Togaram1, Gin1, Skp2, Zfp14, Zfp58, Aasdh, Klhl28, Pank2, Casp8ap2, Fancl, Slc35e2, Rnf170, Zfp872, Rgs17, Slx4ip, Sass6, Zbtb14, Rchy1, Polh, Ttc5, Btrc, Akap11, Slfn3, Zfp661, Tceanc2,
Nsun3, Zfy1, Zkscan4, Atosa, Slfn1, Bkgd, Pus7l, Creb1, Slf2, Zfp397, Aste1, Ercc6, Slc35b3, Mitd1, Tasor, Cd47, Spast, Zfy2, Jrkl, Zfp708, Cept1, Ppip5k2, Zfp322a, Zfp260, Scai,
Exoc1, Zscan26, Cdk13, Hycc2, Atg4c, Ncoa2, Zbtb3, Atm, Rbm4b, Bicral, Zfp429, Klhl9, Smarcad1
